# severe combined immunodeficiency with sensitivity to ionizing radiation

Organism: Rattus norvegicus
Source: Rat Genome Database disease ontology annotations
Evidence codes: ISO sequence orthology; ISS sequence or structural similarity

A severe combined immunodeficiency characterized by being T cell-negative, B cell-negative and natural killer cell-positive with sensitivity to ionizing radiation and that has material basis in mutation in the DCLRE1C gene on chromosome 10p13.

Genes annotated directly (3):
- Arid1b (AT-rich interaction domain 1B): ISO from ClinVar PMID:25533962
- Dclre1c (DNA cross-link repair 1C): ISO from CTD; ISO from OMIM; ISO from ClinVar PMID:11336668; 1 more
- Lig4 (DNA ligase 4): ISO from ClinVar PMID:24033266

Identifier: DOID:0090012
Synonyms: artemis deficiency; Athabaskan severe combined immunodeficiency; RS-SCID; SCIDA; SCID, Athabascan type; SCID, Athabaskan type
Parent terms: is a autosomal recessive disease; is a severe combined immunodeficiency
